# combined oxidative phosphorylation deficiency 36

Organism: Drosophila melanogaster
Source: Alliance of Genome Resources disease annotations
Evidence codes: IEA electronic annotation

A combined oxidative phosphorylation deficiency that has material basis in homozygous or compound heterozygous mutation in the MRPS2 gene on chromosome 9q34.3.

Associated genes (1):
- mRpS2 (mitochondrial ribosomal protein S2): implicated via orthology, IEA based on MRPS2 (Hsa)

Identifier: DOID:0111482
Synonyms: COXPD36; MRPS2-RELATED CONDITION
Parent terms: is a autosomal recessive disease; is a combined oxidative phosphorylation deficiency
